Organism: Homo sapiens
Source: ChEA3 tissue library, innate immunity
Content: genes co-expressed with the factor in samples of this tissue

Co-expressed genes (300):
EBF2 NRXN1 REEP1 GNG2 NREP RGMB CHL1 POU4F1 SLC17A6 DCX NSG2 PKIA TMEM35A DPYSL3 TUB ELAVL4 NCAN RUNX1T1 RBFOX2 RBFOX1 SOX11 SCD5 RAB3C DLG2 NOVA1
CD24 NAPB PPFIA2 CASK PAK3 NUDT11 KIAA0408 SYT4 SNAP91 CACNA2D1 GRIA2 ROBO2 STMN2 SOBP ZIC1 IRX2 SEMA6A SCN3B ELAVL2 NAP1L3 NEUROD6 INA CNTN1 HSDL1 TUBB2B
ADCYAP1 MAP6 NTM NMNAT2 NOL4 KIF26B SIX2 SERTAD4 MAP2 CRMP1 PAK5 NDRG4 SYT13 ST8SIA2 CDK5R1 EN1 TMEM178B FNBP1L MORN4 TCAF1 GRIA4 GNAO1 KIF3A LMTK3 KIF5C
MYT1L GPM6A CTNND2 PRR36 CTNNA2 PTPRD MAPK10 B3GALNT1 GRIN2B CHD5 KIF21A FAM171A1 DIRAS3 NPAS3 PHYHIPL RP11-382A20.3 MTURN KCNQ2 ADGRB3 CXADR TFAP2B PSD2 DIRAS1 ST6GAL2 GPM6B
CCDC184 POU3F2 FEZ1 NHLH2 DPP10 DNER PFN2 ADCY1 RCOR2 CSRNP3 CBLN1 TUBB4A NFIB KIAA1549L MAPT ANK2 ATP1A3 USP22 RALYL APLP1 DCLK2 MAP9 NEO1 MAGI1 CASTOR3P
ABI2 FGF11 DPYSL5 SEZ6L MCF2L HTATSF1 SCHIP1 NFIA TMEFF1 SCN2A ASXL3 RGS8 ARFGEF3 GRIA1 KIF5A KLC1 SLC35F1 POU3F3 PNMA2 DDAH1 KLHDC8A RFX4 RP3-403A15.5 NRXN2 AUTS2
AGAP1 KIAA1549 GRIA3 NLGN3 PIP4K2B NXPH4 SV2A CADPS KIF3C PEG3 TTC3 PEG10 SHC3 PGAP4 PLPPR4 ARHGAP21 NAP1L2 SBK1 SLITRK1 PJA1 DACH1 RAB9B EFNB3 ZNF536 GALNT8
NYAP1 CDH2 MN1 VANGL2 CPLX2 PPP2R2B SHROOM2 NUDT3 LRATD1 CASD1 RAB6B PHF21B NLGN4X TMOD2 ZIC2 POU3F4 CPE ENO2 THSD7A PCDH10 TCEAL2 NRG3 RAB3A CACHD1 ATCAY
BCL11B CALB2 PCP4L1 SOX1 TRAM1L1 STOX2 SYT1 CAMKV PLPPR1 SCN3A GPR161 JPH4 NADK2 PIK3R3 ROBO1 SEPTIN3 TMEM196 FHOD3 PTPRN2 LMX1B PTN BASP1 GPRASP1 UNC5D BNIP3
FIBIN C11orf87 WNK3 RCN2 SRCIN1 FRRS1L LRRN1 ADGRL3 HMGN1 CBX1 KLHL1 SOX4 ELFN2 ZIC4 IL17RD DCLK1 SNAP25 TSPAN5 TMTC4 SNCAIP UNC13A SOX9 PDZD4 CLVS2 PNMA8A
SLC4A4 DLG3 MAGEF1 EPHA7 MEGF10 OLFM1 NCAM2 ZNF711 SCAMP1 UBE2QL1 CNTN4 GOLGA2P10 MAGI3 ARHGAP35 SLAIN1 PGAP1 DZIP1 NUDT10 ADCYAP1R1 NR2F2 WNK2 MYH10 MARCHF4 ARK2C BEX1
MARK1 TRIM67 MAST1 PPP1R3C ADCY5 BRSK2 SORBS1 NOVA2 MBOAT2 PAFAH1B1 CLIP3 WNT7A SULT4A1 LRRC7 CNR1 GABRA2 IRX1 ATP1A2 MPP2 MDGA1 NBEA FSTL5 DPYSL4 PAX3 PURG

Transcription factor: EBF3 (EBF transcription factor 3)
